# Hemangioendothelioma

Organism: Homo sapiens
Source: Harmonizome dataset DisGeNET Gene-Disease Associations
Set type: disease
Association: gene-disease associations curated from genetic association studies
Measurement: genetic association by data aggregation from genome-wide association and other genetic association studies

Genes (26):
ABCB1 ANG CAMTA1 CCL2 CD163 COL18A1 CXCL1 ELANE FLT4 FOSB INTU ITGB3 MOGS NOX4 NR6A1 NUCLEOLIN PDPN PLA2G1B PLB1 PROX1 RB1 ROCK1 SERPINE1 VEGFA WWTR1
YWHAZ

Link: https://www.disgenet.org/browser/0/1/0/C0018915
